Transcription factor: ZNF480 (zinc finger protein 480)
Species: Homo sapiens
Database: ChEA3 tissue library, liver
Content: genes co-expressed with the factor in samples of this tissue

Co-expressed genes (300):
CCDC122, ANKRD36, POU5F2, CCDC169, MTRFR, SPEF2, TET2, CYB5R4, PCDHA4, AL023806.1, ZNF670-ZNF695, RP11-169L17.3, AC008072.1, DYNAP, INTU, ZNF519, ANKRD36C, GADL1, KCNV1, RP11-749H20.3, FGF13, BPTF, CCDC171, OLA1P3, CCDC30,
CSPG4P12, SLC14A2, TBC1D32, HTN1, CCDC144A, ZNF37A, SLC9A4, PPP5D1P, LHFPL5, SHPRH, DDHD1, ZNF766, EFCAB6, RP11-9J18.1, ARID2, CCDC144BP, LDHAL6CP, UNC80, ZNF37BP, RP11-646I6.3, RGR, GUSBP3, OR7D2, PUS7L, TMEM182,
LINC02898, CCDC91, CYP46A1, RP11-307A17.2, KIR3DX1, CTD-2554C21.2, MBD5, ALMS1, EFHC1, ZNF829, ZC3H11D, CYB5R5, SHC4, MCF2L2, RP11-124L9.2, LCLAT1, ZNF708, ZSCAN30, PHIP, HELB, STK33, ZNF562, ATF7IP, GLB1L3, AP002962.1,
TIGD1, ZNF471, RPS6KA5, IGFL4, EPPIN, NOS1, ZNF808, XRCC2, ADAM32, ANKRD36B, SMAD2, ZNF43, TMEM236, ZNF675, RP11-386I23.1, RP11-1264N5.1, MMS22L, RP11-484L7.2, NPAP1, POTEC, CFAP69, BCAS3, REXO1L1P, VPS13B, TMC2,
KRABD5, RP5-1000K24.2, FAM228B, SPINK9, CRACR2A, FER, ZNF92, APOL4, ZNF585A, C2orf81, CMSS1, MGAT4C, THUMPD1, SUCLG2P4, KMT2C, RGMA, ZNF233, KMT2E, ARHGAP15, ZNF493, IQCF3, DNAH14, FBXO15, ZNF736, RP5-1063M23.3,
FAM227A, CLLU1, NOPCHAP1, CAPS2, ZNF107, SYCP1, ZNF674, MCPH1, HCAR1, GCC2, CHMP1B2P, ZNF382, HTN3, LRRC74B, AGBL1, ABRAXAS1, PHC3, ATAD2B, C8orf34, ZNF429, NTRK3, CTD-2206N4.4, OMG, PPP1R12A, ZNF292,
AFG2A, BDP1, BRD10, DELEC1, ICE2, OPHN1, FRYL, ZNF571, TOGARAM2, CLASP2, RP11-157K17.5, ADCY2, TTC34, KNOP1P2, CYP4F8, PRDM7, CHD9, RPS4XP5, ZNF280D, RAPGEF6, RP11-44D5.1, TNRC6B, RP11-203I2.2, ZNF644, RP11-47I22.4,
TCEANC2, MAB21L3, ATRX, TAS2R30, WDR17, PRDM5, FCRL5, AGO3, EPB41L4A, MED13, ZNF91, PGBD2, DPH6, TMEM78, MRTFB, PPIP5K2, ZNF551, PCLO, EFCAB3, MTRNR2L1, SLC7A14, ZNF138, ZNF506, LRBA, ST8SIA5,
ZNF430, RP11-849H4.2, RBM41, ZNF844, NIPBL, RP1-76C18.1, SRGAP3, CCDC66, ZNF85, CENPC, ADAMTSL3, WDR93, KIAA0825, TSPAN10, BRWD1, TEX35, MTRNR2L12, LRRTM2, RP11-402K9.1, ZBED6, FRK, RNFT2, ARSG, ZNF791, ODF2L,
SLC4A5, DDX50P1, ANKRD26, ZC3H8, PIAS2, ZNF431, ZNF407, PDS5B, CCDC90B, ZNF611, CWF19L2, RP11-153M7.3, CLN5, SLFN12L, TRIM33, C12orf60, ZNF544, GYG2P1, ZNF850, KAT6B, RAD51D, RP11-536C10.3, DDX18, OR11A1, MIPOL1,
ZNF701, SLC24A4, ZNF678, CHP2, ERVFRD-1, ZFP14, RBM28, BOD1L1, ZNF260, ACOT11, HNRNPA1P54, OPRM1, AL596220.1, AK9, ZNF264, DDX3P1, USP33, ATP9B, RPAP2, RC3H1, AKAP9, REST, KPNA5, CCDC125, RP11-526A4.1,
RO60, BCAS4, CYP20A1, ORC4, MDM4, COA1, LRRC57, KCNA7, ADGRD2, FSIP2, ERVW-1, SPDYE11, CFAP92, FAM151B, MED13L, CHD7, USP8, TSPAN19, ARGFXP2, ZDHHC15, ZNF33A, SULT1C5P, REDIC1, METTL8, CLEC2D
